Leucine-rich repeat-containing N-terminal
Homo sapiens, Harmonizome dataset InterPro Predicted Protein Domain Annotations

Link: https://www.ebi.ac.uk/interpro/entry/IPR000372
Set type: protein domain
Association: protein-protein domain associations by sequence similarity to domain signatures
Measurement: association by computational motif search

Genes (100):
- AMIGO1 (adhesion molecule with Ig like domain 1)
- AMIGO2 (adhesion molecule with Ig like domain 2)
- AMIGO3 (adhesion molecule with Ig like domain 3)
- ASPN (asporin)
- BGN (biglycan)
- CHAD (chondroadherin)
- CHADL (chondroadherin like)
- CPN2 (carboxypeptidase N subunit 2)
- DCN (decorin)
- EPYC (epiphycan)
- FLRT1 (fibronectin leucine rich transmembrane protein 1)
- FLRT2 (fibronectin leucine rich transmembrane protein 2)
- FLRT3 (fibronectin leucine rich transmembrane protein 3)
- FMOD (fibromodulin)
- FSHR (follicle stimulating hormone receptor)
- GP1BA (glycoprotein Ib platelet subunit alpha)
- GP1BB (glycoprotein Ib platelet subunit beta)
- GP5 (glycoprotein V platelet)
- GP9 (glycoprotein IX platelet)
- IGFALS (insulin like growth factor binding protein acid labile subunit)
- IGSF10 (immunoglobulin superfamily member 10)
- ISLR (immunoglobulin superfamily containing leucine rich repeat)
- ISLR2 (immunoglobulin superfamily containing leucine rich repeat 2)
- KERA (keratocan)
- LGI1 (leucine rich glioma inactivated 1)
- LGR4 (leucine rich repeat containing G protein-coupled receptor 4)
- LGR5 (leucine rich repeat containing G protein-coupled receptor 5)
- LGR6 (leucine rich repeat containing G protein-coupled receptor 6)
- LHCGR (luteinizing hormone/choriogonadotropin receptor)
- LINGO1 (leucine rich repeat and Ig domain containing 1)
- LINGO2 (leucine rich repeat and Ig domain containing 2)
- LINGO3 (leucine rich repeat and Ig domain containing 3)
- LINGO4 (leucine rich repeat and Ig domain containing 4)
- LRFN2 (leucine rich repeat and fibronectin type III domain containing 2)
- LRFN3 (leucine rich repeat and fibronectin type III domain containing 3)
- LRFN4 (leucine rich repeat and fibronectin type III domain containing 4)
- LRFN5 (leucine rich repeat and fibronectin type III domain containing 5)
- LRIG1 (leucine rich repeats and immunoglobulin like domains 1)
- LRIG3 (leucine rich repeats and immunoglobulin like domains 3)
- LRIT1 (leucine rich repeat, Ig-like and transmembrane domains 1)
- LRIT2 (leucine rich repeat, Ig-like and transmembrane domains 2)
- LRIT3 (leucine rich repeat, Ig-like and transmembrane domains 3)
- LRRC15 (leucine rich repeat containing 15)
- LRRC24 (leucine rich repeat containing 24)
- LRRC26 (leucine rich repeat containing 26)
- LRRC3 (leucine rich repeat containing 3)
- LRRC32 (leucine rich repeat containing 32)
- LRRC38 (leucine rich repeat containing 38)
- LRRC3B (leucine rich repeat containing 3B)
- LRRC3C (leucine rich repeat containing 3C)
- LRRC4 (leucine rich repeat containing 4)
- LRRC4B (leucine rich repeat containing 4B)
- LRRC4C (leucine rich repeat containing 4C)
- LRRC52 (leucine rich repeat containing 52)
- LRRC55 (leucine rich repeat containing 55)
- LRRC70 (leucine rich repeat containing 70)
- LRRN1 (leucine rich repeat neuronal 1)
- LRRN2 (leucine rich repeat neuronal 2)
- LRRN3 (leucine rich repeat neuronal 3)
- LRRTM1 (leucine rich repeat transmembrane neuronal 1)
- LRRTM2 (leucine rich repeat transmembrane neuronal 2)
- LRRTM3 (leucine rich repeat transmembrane neuronal 3)
- LRRTM4 (leucine rich repeat transmembrane neuronal 4)
- LRTM1 (leucine rich repeat transmembrane protein 1)
- LRTM2 (leucine rich repeat transmembrane protein 2)
- LUM (lumican)
- MXRA5 (matrix remodeling associated 5)
- NTRK2 (neurotrophic receptor tyrosine kinase 2)
- NTRK3 (neurotrophic receptor tyrosine kinase 3)
- NYX (nyctalopin)
- OGN (osteoglycin)
- OMD (osteomodulin)
- OMG (oligodendrocyte myelin glycoprotein)
- OPTC (opticin)
- PKD1 (polycystin 1, transient receptor potential channel interacting)
- PODN (podocan)
- PODNL1 (podocan like 1)
- PRELP (proline and arginine rich end leucine rich repeat protein)
- PXDN (peroxidasin)
- PXDNL (peroxidasin like)
- RTN4R (reticulon 4 receptor)
- RTN4RL1 (reticulon 4 receptor like 1)
- RTN4RL2 (reticulon 4 receptor like 2)
- RXFP1 (relaxin family peptide receptor 1)
- RXFP2 (relaxin family peptide receptor 2)
- SLIT1 (slit guidance ligand 1)
- SLIT2 (slit guidance ligand 2)
- SLIT3 (slit guidance ligand 3)
- SLITRK1 (SLIT and NTRK like family member 1)
- SLITRK2 (SLIT and NTRK like family member 2)
- SLITRK3 (SLIT and NTRK like family member 3)
- SLITRK4 (SLIT and NTRK like family member 4)
- SLITRK5 (SLIT and NTRK like family member 5)
- TLR3 (toll like receptor 3)
- TLR7 (toll like receptor 7)
- TPBG (trophoblast glycoprotein)
- TPBGL (trophoblast glycoprotein like)
- TRIL (TLR4 interactor with leucine rich repeats)
- TSKU (tsukushi, small leucine rich proteoglycan)
- VASN (vasorin)
